TBP-class protein binding
Candidozyma auris, Gene Ontology annotations

Binding to a member of the class of TATA-binding proteins (TBP), including any of the TBP-related factors (TRFs).

Identifier: GO:0017025
Parent terms: is a general transcription initiation factor binding
Aspect: molecular function
Evidence codes: IEA electronic annotation

Genes annotated directly (2):
- CJI97_002124: enables, IEA
- CJI97_005203: enables, IEA
